Organism: Homo sapiens
Source: Enrichr library Rummagene kinases
Set type: gene sets mined from supplementary tables of open-access papers
Resource: https://rummagene.com/

Genes (37):
- ACBD4 (acyl-CoA binding domain containing 4)
- AEBP2 (AE binding protein 2)
- AIF1 (allograft inflammatory factor 1)
- ASNS (asparagine synthetase (glutamine-hydrolyzing))
- CALM2 (calmodulin 2)
- CELF2 (CUGBP Elav-like family member 2)
- CMC2 (C-X9-C motif containing 2)
- COASY (Coenzyme A synthase)
- CPSF4 (cleavage and polyadenylation specific factor 4)
- CREBZF (CREB/ATF bZIP transcription factor)
- CWC25 (CWC25 spliceosome associated protein)
- CYP4V2 (cytochrome P450 family 4 subfamily V member 2)
- DICER1 (dicer 1, ribonuclease III)
- FSD1 (fibronectin type III and SPRY domain containing 1)
- GAL3ST4 (galactose-3-O-sulfotransferase 4)
- KLC1 (kinesin light chain 1)
- LRRC57 (leucine rich repeat containing 57)
- MED23 (mediator complex subunit 23)
- MKNK2 (MAPK interacting serine/threonine kinase 2)
- NUBP2 (NUBP iron-sulfur cluster assembly factor 2, cytosolic)
- PDCD2 (programmed cell death 2)
- PRPF39 (pre-mRNA processing factor 39)
- RTL9 (retrotransposon Gag like 9)
- SEPTIN6 (septin 6)
- SFT2D1 (SFT2 domain containing 1)
- SLC35E2A (solute carrier family 35 member E2A (pseudogene))
- SLC35E2B (solute carrier family 35 member E2B)
- SLC39A1 (solute carrier family 39 member 1)
- SNRPA1 (small nuclear ribonucleoprotein polypeptide A')
- SPINDOC (spindlin interactor and repressor of chromatin binding)
- SSR2 (signal sequence receptor subunit 2)
- TDRKH (tudor and KH domain containing)
- TIAL1 (TIA1 cytotoxic granule associated RNA binding protein like 1)
- YBX1 (Y-box binding protein 1)
- YBX2 (Y-box binding protein 2)
- ZNF557 (zinc finger protein 557)
- ZNF558 (zinc finger protein 558)

Set: PMC6752737-NIHMS1539604-supplement-2.xlsx-CELF2 Dependent IR-GENE NAME INSR
Study: PMC6752737
